# glutamate-1-semialdehyde 2,1-aminomutase activity

Organism: Schizosaccharomyces pombe
Source: Gene Ontology annotations
Aspect: molecular function
Evidence codes: ISM sequence model

Catalysis of the reaction: (S)-4-amino-5-oxopentanoate = 5-aminolevulinate.

Genes annotated directly (1):
- SPOM_SPCC417.11C (glutamate-1-semialdehyde 2,1-aminomutase aminotransferase): enables, ISM

Identifier: GO:0042286
Parent terms: is a intramolecular aminotransferase activity
